H3K36me3 Stomach Mucosa
Homo sapiens, Enrichr library Epigenomics Roadmap HM ChIP-seq

Set type: genes marked by a histone modification in a cell type, from ChIP-seq
Resource: http://www.roadmapepigenomics.org/

Genes (130):
ABCF3 ACTR3 ALKBH6 ANKMY1 ANKRD17 ARIH1 BANF1 CA2 CBX3 CDC20 CDCA3 COQ6 CREB3L1 CTRL CUTA CYB5D1 DENND4B DPH2 DQX1 EEF1A1 EEF1A1P5 EIF1AD EIF2A EIF2B4 ELMO3
ELMOD3 ESF1 EXOC8 FAM161B FES GALNT7 GDPD3 GMDS GMIP HAL HEATR5B HECTD3 HEXIM2 HNRNPA2B1 ID1 ISCU JMJD7-PLA2G4B KCNK7 LIAS LINC00261 LRRC66 MATN1 MBD5 MGAT2 MIR106B
MIR128-1 MIR140 MIR144 MIR200A MIR200B MIR23B MIR27B MIR29A MIR30C1 MIR331 MIR451A MIR451B MIR455 MIR761 MIRLET7D MRPL50 MST1R MTF1 NDUFA7 NKX6-3 NT5C1B NT5C1B-RDH14 PA2G4 PCDHGA10 PHF11
PHF20L1 PLA2G4B PNISR POLE3 PRSS48 PRSS53 RBM33 RETSAT RHOT2 RIC8A RNF167 RPL36A RPL36AL RPL9 RPS12 SACK1E SCAMP3 SCARF1 SCRG1 SDF2 SDHD SF3B4 SLC25A11 SLC35E1 SLC39A14
SNHG9 SNORD32A SNORD33 SNORD34 SNX1 SNX17 SOX21 SP2 SPATA25 STARD3 SUPT16H TECPR1 TESK1 TIMM8B TMEM150A TMOD4 TMPO TRAK1 TXNIP UBA52 UPF3A USP21 USP5 UTP14A UTP14C
VPS16 VSIG2 ZMIZ2 ZNF189 ZNF446
